# NONMMUG017991

Organism: Mus musculus
Source: miEAA, NPInter mature

microRNAs (7):
mmu-miR-7002-3p, mmu-miR-330-5p, mmu-miR-29c-3p, mmu-miR-181b-5p, mmu-miR-218-5p, mmu-miR-181d-5p, mmu-miR-29b-3p
